Organism: Homo sapiens
Source: miEAA, miRWalk GO mature

microRNAs (64):
hsa-miR-615-3p, hsa-miR-128-3p, hsa-miR-340-5p, hsa-miR-1296-5p, hsa-miR-92a-1-5p, hsa-miR-3176, hsa-miR-124-3p, hsa-miR-340-3p, hsa-miR-183-5p, hsa-miR-505-3p, hsa-miR-149-5p, hsa-miR-1301-3p, hsa-let-7e-5p, hsa-let-7d-5p, hsa-miR-10a-5p, hsa-miR-215-5p, hsa-miR-26b-5p, hsa-miR-182-5p, hsa-miR-24-3p, hsa-miR-375-3p, hsa-miR-31-5p, hsa-miR-155-5p, hsa-miR-146a-5p, hsa-let-7e, hsa-miR-376a-3p,
hsa-miR-192-5p, hsa-miR-132-3p, hsa-miR-18a-3p, hsa-miR-17-5p, hsa-miR-138-5p, hsa-miR-16-5p, hsa-miR-423-3p, hsa-miR-29b-3p, hsa-miR-221-3p, hsa-miR-335-5p, hsa-miR-193b-3p, hsa-miR-222-3p, hsa-miR-484, hsa-miR-744-5p, hsa-miR-331-3p, hsa-miR-181a-5p, hsa-miR-103a-3p, hsa-miR-23b-3p, hsa-miR-302d-3p, hsa-miR-885-5p, hsa-miR-1909-5p, hsa-miR-328-3p, hsa-miR-877-3p, hsa-miR-125b-5p, hsa-miR-34a-5p,
hsa-miR-320a-3p, hsa-miR-744-3p, hsa-miR-92a-3p, hsa-miR-197-3p, hsa-miR-196a-5p, hsa-miR-93-3p, hsa-let-7b-5p, hsa-miR-10b-5p, hsa-miR-30e-5p, hsa-miR-361-5p, hsa-miR-21-5p, hsa-miR-1-3p, hsa-miR-186-5p, hsa-miR-339-5p

microRNA set: GO0007126 meiosis
